GO term: nuclear import signal receptor activity
Species: Xenopus tropicalis
Database: Gene Ontology annotations
Description: Combining with a nuclear import signal (NIS) on a cargo to be transported, to mediate transport of the cargo through the nuclear pore, from the cytoplasm to the nuclear lumen. The cargo can be either a RNA or a protein.
Identifier: GO:0061608
Parent terms: is a nucleocytoplasmic carrier activity
Aspect: molecular function
Evidence codes: IBA biological aspect of ancestor; IEA electronic annotation

Genes annotated directly (2):
- kpna6 (karyopherin alpha 6 (importin alpha 7)): enables, IEA
- snupn (snurportin 1): enables, IEA

Genes annotated directly: enables, IEA; IBA (6):
- kpna3 (karyopherin alpha 3 (importin alpha 4))
- ipo5 (importin 5)
- kpna2 (karyopherin alpha-2 subunit like)
- kpna7 (karyopherin alpha 7 (importin alpha 8))
- kpna4 (karyopherin alpha 4 (importin alpha 3))
- kpna1 (karyopherin alpha 1)

Genes annotated directly: enables, IBA (10):
hikeshi, ipo11, ipo4, ipo7, ipo8, ipo9, kpnb1, nutf2, tnpo1, tnpo2
